# JKAMP

Organism: Homo sapiens
Source: miEAA, miRTarBase mature

microRNAs (8):
hsa-miR-7849-3p, hsa-miR-4307, hsa-miR-567, hsa-miR-2115-3p, hsa-miR-2681-5p, hsa-miR-8068, hsa-miR-125b-2-3p, hsa-miR-361-5p
